Gene list: Human papillomavirus type 102 E1 protein
Species: Homo sapiens
Database: Enrichr library Virus-Host PPI P-HIPSTer 2020
Set type: human proteins that interact, or are predicted to interact, with a virus or viral protein
Resource: http://phipster.org/

Genes (22):
- YWHAG (tyrosine 3-monooxygenase/tryptophan 5-monooxygenase activation protein gamma)
- TAP2 (transporter 2, ATP binding cassette subfamily B member)
- NPM1 (nucleophosmin 1)
- YWHAB (tyrosine 3-monooxygenase/tryptophan 5-monooxygenase activation protein beta)
- YWHAH (tyrosine 3-monooxygenase/tryptophan 5-monooxygenase activation protein eta)
- TERF2 (telomeric repeat binding factor 2)
- VCP (valosin containing protein)
- TERF1 (telomeric repeat binding factor 1)
- SRC (SRC proto-oncogene, non-receptor tyrosine kinase)
- YWHAE (tyrosine 3-monooxygenase/tryptophan 5-monooxygenase activation protein epsilon)
- MDM2 (MDM2 proto-oncogene)
- ATM (ATM serine/threonine kinase)
- CD8A (CD8 subunit alpha)
- SFN (stratifin)
- STAT1 (signal transducer and activator of transcription 1)
- TK1 (thymidine kinase 1)
- ELAVL1 (ELAV like RNA binding protein 1)
- YWHAZ (tyrosine 3-monooxygenase/tryptophan 5-monooxygenase activation protein zeta)
- GRB2 (growth factor receptor bound protein 2)
- STAT3 (signal transducer and activator of transcription 3)
- YWHAQ (tyrosine 3-monooxygenase/tryptophan 5-monooxygenase activation protein theta)
- BRCA1 (BRCA1 DNA repair associated)
